Organism: Homo sapiens
Source: Enrichr library Rummagene signatures
Set type: gene sets mined from supplementary tables of open-access papers
Resource: https://rummagene.com/

Labelled up (449):
AAK1, ABL1, ABL2, ACBD6, ACTN4, ADK, ADSL, AKT1, AKT2, ALDH1A1, ALG10, ALG10B, ALG2, ALKBH6, AMMECR1L, ANP32B, AP2S1, APC, ARHGAP11A, ARHGEF1, ARHGEF2, ARID2, ARL8B, ATAD3A, ATAD3B,
ATAD3C, ATF1, ATF6, ATP1B1, ATP5MK, AURKAIP1, AURKB, AVEN, AXL, B4GALT3, BAD, BAIAP2, BAX, BCAN, BCAR3, BCDIN3D, BCL10, BCL2L1, BCL2L13, BCL3, BICDL1, BNIP1, CCDC150, CCDC6, CCDC88C,
CCDC97, CCNA2, CCNB1, CCNB2, CCNC, CCNE1, CCNT1, CDC20, CDC42EP3, CDCA8, CDK11A, CDK11B, CDK5RAP1, CEBPA, CEBPG, CEP350, CEP55, CEP78, CEP89, CHCHD1, CHEK1, CHEK2, CIDEA, CLASRP, CLIP3,
CLPTM1, CMC2, COL27A1, COQ8B, COX19, CPEB3, CPEB4, CREB1, CSNK1G1, CSRNP1, CTBP2, CTHRC1, CTNNB1, DDAH1, DDI2, DEDD2, DEPDC1, DMKN, DNA2, DNAH14, DNAJC21, DNAJC9, DNMT3B, DPF1, DPH3,
DPH3P1, DPH5, DRAM2, DUSP5, DYNC1LI1, DYNLT2B, ECH1, EDEM3, EGFR, EGR1, EHD1, EID2, EID2B, EIF1, EIF2S2, EIF3K, EIF4EBP2, EIF5, EML2, ENO1, EPB41L4B, EPHX4, EPRS1, ERCC1, ERF,
ETHE1, EXOG, EXOSC5, EZH2, FAF1, FANCC, FANCI, FBL, FBXO28, FBXO46, FEZ2, FLT4, FLYWCH1, FXN, GCLM, GCOM1, GEMIN7, GGACT, GIPR, GKAP1, GLRX2, GNAI3, GNAL, GNAQ, GNB1,
GNG5, GNG5B, GPATCH1, GPSM2, GRAMD1A, GRIK5, GSPT1, GSS, GTPBP10, GXYLT1, H6PD, HAT1, HAUS5, HDGFL3, HELLS, HES1, HEY1, HIF1AN, HIVEP1, HNRNPUL1, HOMER1, HSD17B12, HSPA5, IARS1, ICA1,
IDE, IER3, IER5, IGF1R, IGF2BP3, INIP, INO80C, IPMK, ITCH, IVNS1ABP, JPT1, KATNBL1, KCMF1, KCNMA1, KCNN4, KDM5B, KIF11, KIF16B, KIF20B, KIF21A, KIF2A, KIF2C, KIF3A, KRT8, KYAT3,
LAMC1, LAMC2, LARP4, LBR, LHX4, LIFR, LIMA1, LMBRD2, LRRC40, LSM10, LSM14A, MALT1, MANF, MAP2K1, MAP3K10, MAPK1, MARK4, MC5R, MCL1, MCUR1, MED15, MED29, MELK, METTL18, METTL4,
MIMS1, MPC1, MPLKIP, MRPL12, MRPL48, MRPL55, MRPL58, MRPS17, MSANTD3, MTG1, MTHFD1L, MYO1B, MYZAP, NAA20, NANOG, NANOGP1, NANOGP8, NAPG, NAT10, NCKAP5L, NDUFA2, NDUFA3, NDUFV2, NELL2, NFKB2,
NOC3L, NOTCH1, NOTCH2, NOTCH3, NOTCH4, NSD1, NT5C2, NT5C3A, NTAQ1, NUAK1, NUS1, NVL, OIP5, OPA3, ORC4, PAF1, PAFAH1B3, PAK4, PC, PCGF6, PCID2, PDCD5, PEAR1, PEMT, PFDN1,
PHLDB3, PIK3CD, PLAGL2, PLAUR, PLEKHA8, PLEKHA8P1, PLS1, PMAIP1, POLR2M, POLR3A, POP4, POU5F1, POU5F1B, PPIF, PPP1R14A, PPP1R15B, PPP1R37, PPP3R1, PRICKLE1, PRX, PSMC4, PSMD8, PTP4A1, PTPN2, PTPN21,
PTPRF, PXDC1, QSOX1, RABAC1, RACGAP1, RAD54L2, RALA, RALGPS2, RANBP9, RAPH1, RASSF1, RBM42, RELT, RERE, RGS16, RHPN2, RHPN2P1, RIN3, RIT1, RND3, RNF6, RP9, RPAP3, RPF2, RPGR,
RPP40, RPS16, S100A10, S100A11, S100A13, SAAL1, SAR1A, SBNO2, SCAF11, SDC2, SDHAF1, SEPSECS, SFR1, SLC19A2, SLC1A3, SLC22A4, SLC25A16, SLC2A13, SLC38A2, SLC3A2, SLC5A10, SLF2, SNRPD3, SOX2, SPARC,
SPECC1, SPIN1, SPTLC1, SRD5A3, SSRP1, ST3GAL5, STAMBPL1, STRN, STX6, SUPT5H, SUSD1, SYNJ2, SYT15, SYT15B, TACO1, TAF13, TAF5, TAF9, TBC1D2, TBC1D31, TBC1D7, TBX20, TDRD12, TEAD1, TEX30,
TGFB1, THBS1, TIMM23, TIMM23B, TIMM50, TIPRL, TLCD1, TMEM183A, TMEM183BP, TMX4, TNFRSF21, TNIK, TOMM40, TOR1AIP2, TOR3A, TPR, TPX2, TRAF6, TRAM2, TRIM16, TRIM16L, TRIM36, TRIM8, TRMT1L, TRMT6,
TSEN15, TSLIG3B, TTF2, TXNRD2, U2AF1L4, UACA, UBA2, UBE2I, UBE2J2, UBE2L6, UCHL5, UCK2, ULBP1, ULBP2, ULBP3, ULK2, UQCRFS1, UQCRFS1P1, USF2, USP14, USP42, USP45, VAPA, VDAC2, VDR,
VPS72, WARS1, WDR76, WIPI2, WTIP, XTBD1, YIF1B, YPEL3, ZCRB1, ZFAND2A, ZFAND4, ZFAND5, ZFP30, ZFP82, ZFYVE9, ZMIZ1, ZNF260, ZNF507, ZNF569, ZNF574, ZNF770, ZNF787, ZNF880, ZNHIT6

Set: PMC5467493-MOL2-11-696-s010.xlsx-Supp Table 3-Supplemental Table 3 The Complete List Of Genes That Are Up-Regulated By p53-R273H In Comparison To Control And Are Bound By 273H DIRECT Targets
Study: PMC5467493
